Organism: Homo sapiens
Source: TransmiR v3, literature

Activated microRNAs (3):
- hsa-mir-146a: feedback loop; PMID 19190326, 22936386, 25417703
- hsa-mir-146b: PMID 19190326
- hsa-mir-593: PMID 25912308

Repressed microRNAs (1):
- hsa-mir-155: PMID 22936386, 25800897, 27596294

Regulated microRNAs, direction not stated (4):
- hsa-mir-99b: PMID 22936386
- hsa-mir-205: PMID 22936386
- hsa-mir-152: PMID 22936386
- hsa-mir-148: PMID 22936386

Transcription factor: BRCA1 (BRCA1 DNA repair associated)
